GO term: shelterin complex
Species: Mus musculus
Database: Gene Ontology annotations
Description: A nuclear telomere cap complex that is formed by the association of telomeric ssDNA- and dsDNA-binding proteins with telomeric DNA, and is involved in telomere protection and recruitment of telomerase. The complex is known to contain TERF1, TERF2, POT1, RAP1, TINF2 and ACD in mammalian cells, and Pot1, Tpz1, Rap1, Rif1, Rif2 and Taz1 in Saccharomyces. Taz1 and Rap1 (or their mammalian equivalents) form a dsDNA-binding subcomplex, Pot1 and Tpz1 form an ssDNA-binding subcomplex, and the two subcomplexes are bridged by Poz1, which acts as an effector molecule along with Ccq1.
Identifier: GO:0070187
Synonyms: Pot1 complex; Pot1-Tpz1 complex; telosome
Parent terms: is a nuclear telomere cap complex
Aspect: cellular component
Evidence codes: IBA biological aspect of ancestor; IDA direct assay; IEA electronic annotation; ISO sequence orthology

Genes annotated directly (8):
- Terf2 (telomeric repeat binding factor 2): part of, IBA; IEA; ISO
- Terf1 (telomeric repeat binding factor 1): part of, IEA; ISO
- Acd (adrenocortical dysplasia): part of, IEA; IBA; ISO
- Pot1b (protection of telomeres 1B): part of, ISO
- Terf2ip (telomeric repeat binding factor 2, interacting protein): part of, IBA; IEA; ISO
- Tinf2 (Terf1 (TRF1)-interacting nuclear factor 2): part of, IEA; IBA; ISO
- Terb1 (telomere repeat binding bouquet formation protein 1): colocalizes with, IDA PMID:26548954
- Pot1a (protection of telomeres 1A): part of, ISO
